# positive regulation of translation in response to stress

Organism: Mus musculus
Source: Gene Ontology annotations
Aspect: biological process
Evidence codes: IEA electronic annotation; ISO sequence orthology

Any process that activates or increases the frequency, rate or extent of translation as a result of a stimulus indicating the organism is under stress.

Genes annotated directly (2):
- Gm58354 (predicted gene, 58354): involved in, IEA
- Prkch (protein kinase C, eta): involved in, ISO

Further genes annotated to more specific terms (6):
Eif2ak4, Ddx3x, Dnajc3, Nck1, Eif4g1, Nck2

Identifier: GO:0032056
Synonyms: up regulation of translation in response to stress; up-regulation of translation in response to stress; upregulation of translation in response to stress
Parent terms: is a regulation of translation in response to stress; is a positive regulation of translation
Child terms with annotated genes: positive regulation of translation in response to endoplasmic reticulum stress (5); positive regulation of translational initiation in response to starvation (1)
